Organism: Candida albicans SC5314
Source: Gene Ontology annotations
Aspect: molecular function
Evidence codes: IBA biological aspect of ancestor

Genes annotated directly (1):
- BCY1: enables, IBA

GO term: protein kinase A catalytic subunit binding
Binding to one or both of the catalytic subunits of protein kinase A.
Identifier: GO:0034236
Synonyms: PKA catalytic subunit binding
Parent terms: is a protein kinase binding; is a protein kinase A binding
